Organism: Homo sapiens
Source: miEAA, NPInter precursor

microRNAs (3):
- hsa-mir-6838
- hsa-mir-122
- hsa-mir-107

microRNA set: BTBD2
